aldoa
Homo sapiens, Harmonizome dataset GeneRIF Biological Term Annotations

aldolase A, fructose-bisphosphate. The protein encoded by this gene, Aldolase A (fructose-bisphosphate aldolase), is a glycolytic enzyme that catalyzes the reversible conversion of fructose-1,6-bisphosphate to glyceraldehyde 3-phosphate and dihydroxyacetone phosphate. Three aldolase isozymes (A, B, and C), encoded by three different genes, are differentially expressed during development. Aldolase A is found in the developing embryo and is produced in even greater amounts in adult muscle. Aldolase A expression is repressed in adult liver, kidney and intestine and similar to aldolase C levels in brain and other nervous tissue. Aldolase A deficiency has been associated with myopathy and hemolytic anemia. Alternative splicing and alternative promoter usage results in multiple transcript variants. Related pseudogenes have been identified on chromosomes 3 and 10. [provided by RefSeq, Aug 2011] (NCBI Entrez Gene Database, 226)

Set type: biological term
Association: gene-biological term associations from literature-supported statements describing functions of genes
Measurement: association by literature curation

Genes (7):
ALDOA, CA1, CAPN3, EGF, HSPA5, PPIA, SULT1A3
